microRNA set: ZNF331
Species: Homo sapiens
Database: miEAA, miRTarBase mature

microRNAs (27):
hsa-miR-1285-3p, hsa-miR-20a-5p, hsa-miR-31-5p, hsa-miR-3187-5p, hsa-miR-3672, hsa-miR-4474-3p, hsa-miR-4729, hsa-miR-508-5p, hsa-miR-5189-5p, hsa-miR-5586-3p, hsa-miR-5696, hsa-miR-579-3p, hsa-miR-612, hsa-miR-6510-3p, hsa-miR-6512-3p, hsa-miR-661, hsa-miR-664b-3p, hsa-miR-6720-5p, hsa-miR-6815-3p, hsa-miR-6828-5p, hsa-miR-6849-3p, hsa-miR-6860, hsa-miR-6864-3p, hsa-miR-7108-5p, hsa-miR-766-3p,
hsa-miR-873-3p, hsa-miR-939-3p
